Organism: Homo sapiens
Source: Harmonizome dataset PFOCR Pathway Figure Associations 2023
Set type: pathway

Genes (21):
SORT1 MLANA NRP2 SERPINE1 UNK HRNR MAPK10 CTSH JUN NGFR TMC6 PLAUR SNCA LGALS3 TCF4 APOE VCAN CPNE1 MITF TYR DCT

Set: PMC2794539__F5
Gene Expression Signature of Invasive Potential in Metastatic Melanoma Cells (Pathway Figure Optical Character Recognition, )
Study: PMC2794539
Link: https://pfocr.wikipathways.org/figures/PMC2794539__F5.html
